Lysine degradation
Danio rerio, FishEnrichr library KEGG 2019

Set type: genes taking part in a curated pathway

Genes (72):
aadat, aass, acat1, acat2, aldh16a1, aldh2.1, aldh2.2, aldh3a1, aldh3a2a, aldh3a2b, aldh7a1, aldh9a1a.1, aldh9a1b, ash1l, bbox1, camkmt, colgalt1, colgalt1b, colgalt2a, colgalt2b, dhtkd1, dldh, dlst, dot1l, echs1,
ehhadh, ehmt1a, ehmt1b, ehmt2, ezh1, ezh2, gcdha, gcdhb, hadh, hadhaa, hadhab, hykk.1, hykk.2, kmt2a, kmt2ba, kmt2bb, kmt2ca, kmt2d, kmt2e, kmt5aa, kmt5ab, kmt5b, kmt5c, nsd1a, nsd2,
nsd3, pipox, plod1a, plod2, plod3, prdm2a, prdm2b, prdm6, prdm9, setd1a, setd1ba, setd1bb, setd2, setd3, setd7, setdb1a, setdb1b, setdb2, setmar, suv39h1a, suv39h1b, tmlhe
